microRNA set: SSTR2
Species: Homo sapiens
Database: miEAA, NPInter mature

microRNAs (20):
- hsa-miR-297
- hsa-miR-34c-3p
- hsa-miR-4325
- hsa-miR-34a-3p
- hsa-miR-30e-3p
- hsa-miR-30c-1-3p
- hsa-miR-4302
- hsa-miR-147a
- hsa-miR-30d-3p
- hsa-miR-19a-3p
- hsa-miR-154-3p
- hsa-miR-873-5p
- hsa-miR-30b-3p
- hsa-miR-1268a
- hsa-miR-885-3p
- hsa-miR-449a
- hsa-miR-30a-3p
- hsa-miR-581
- hsa-miR-19b-1-5p
- hsa-miR-449b-3p
